# AAGAB

Organism: Homo sapiens
Source: miEAA, NPInter mature

microRNAs (30):
- hsa-miR-138-2-3p
- hsa-miR-15b-5p
- hsa-miR-16-1-3p
- hsa-miR-18a-3p
- hsa-miR-195-3p
- hsa-miR-19a-3p
- hsa-miR-19b-1-5p
- hsa-miR-19b-2-5p
- hsa-miR-22-3p
- hsa-miR-3143
- hsa-miR-323b-3p
- hsa-miR-338-3p
- hsa-miR-34a-3p
- hsa-miR-34c-3p
- hsa-miR-377-3p
- hsa-miR-384
- hsa-miR-424-5p
- hsa-miR-4311
- hsa-miR-4312
- hsa-miR-449a
- hsa-miR-449b-3p
- hsa-miR-455-3p
- hsa-miR-486-3p
- hsa-miR-497-3p
- hsa-miR-503-3p
- hsa-miR-532-3p
- hsa-miR-548l
- hsa-miR-548n
- hsa-miR-625-3p
- hsa-miR-93-3p
